Disease: colorectal adenocarcinoma
Species: Rattus norvegicus
Database: Rat Genome Database disease ontology annotations
Description: A colorectal carcinoma that derives from epithelial cells of glandular origin.
Identifier: DOID:0050861
Synonyms: ADENOCARCINOMA OF THE LARGE INTESTINE
Parent terms: is a colorectal carcinoma; is a adenocarcinoma
Child terms with annotated genes: rectum adenocarcinoma (10); colon adenocarcinoma (3091)
Further genes annotated only to more specific terms: 3075
Evidence codes: IDA direct assay; IEP expression pattern; ISO sequence orthology

Genes annotated directly (65):
- Abcb1a (ATP binding cassette subfamily B member 1A): susceptibility, ISO PMID:16107775
- Abcb1b (ATP-binding cassette, sub-family B member 1B): IDA PMID:16619498
- Arpc2 (actin related protein 2/3 complex, subunit 2): ISO PMID:25107436
- Bcl2l1 (Bcl2-like 1): ISO PMID:8625322
- Bcl2l2 (Bcl2-like 2): disease progression, ISO PMID:10638987
- Birc7 (baculoviral IAP repeat-containing 7): ISO PMID:21122381
- Borcs5 (BLOC-1 related complex subunit 5): susceptibility, ISO PMID:27354594
- Braf (B-Raf proto-oncogene, serine/threonine kinase): disease progression, ISO PMID:24500602
- Brd8 (bromodomain containing 8): disease progression, IEP PMID:19787264
- Ca12 (carbonic anhydrase 12): severity, ISO PMID:10666387
- Ccdc17 (coiled-coil domain containing 17): susceptibility, ISO PMID:27354594
- Cd44 (CD44 molecule): disease progression, ISO PMID:16425351
- Cyp24a1 (cytochrome P450, family 24, subfamily a, polypeptide 1): susceptibility, ISO PMID:28009432
- Cyp4f6 (cytochrome P450, family 4, subfamily f, polypeptide 6): susceptibility, ISO PMID:27354594
- Dnmt3b (DNA methyltransferase 3 beta): susceptibility, ISO PMID:19626461
- Dok3 (docking protein 3): susceptibility, ISO PMID:27354594
- Emx2 (empty spiracles homeobox 2): exacerbates, ISO PMID:28830374
- Erbb3 (erb-b2 receptor tyrosine kinase 3): severity, ISO PMID:16507107
- Ercc6 (ERCC excision repair 6, chromatin remodeling factor): ISO PMID:22966016
- Ezh2 (enhancer of zeste 2 polycomb repressive complex 2 subunit): disease progression, ISO PMID:21926398
- Fam151a (family with sequence similarity 151, member A): susceptibility, ISO PMID:27354594
- Fgfr2 (fibroblast growth factor receptor 2): treatment, ISO PMID:31255687
- Flt3 (Fms related receptor tyrosine kinase 3): severity, ISO PMID:33075166
- Fos (Fos proto-oncogene, AP-1 transcription factor subunit): ISO PMID:8264230
- Gata6 (GATA binding protein 6): severity, ISO PMID:24452072
- Gjb3 (gap junction protein, beta 3): susceptibility, ISO PMID:27354594
- Gpx4 (glutathione peroxidase 4): susceptibility, ISO PMID:18850177
- Gsk3b (glycogen synthase kinase 3 beta): ISO PMID:21609933
- Gstm1 (glutathione S-transferase mu 1): ISO PMID:12421502
- Gstt1 (glutathione S-transferase theta 1): ISO PMID:12421502 | onset, ISO PMID:12682546
- Hpca (hippocalcin): severity, ISO PMID:22696308
- Ier2 (immediate early response 2): disease progression, ISO PMID:22120713
- Il16 (interleukin 16): susceptibility, ISO PMID:27354594
- Jun (Jun proto-oncogene, AP-1 transcription factor subunit): ISO PMID:8264230
- Junb (JunB proto-oncogene, AP-1 transcription factor subunit): ISO PMID:10874008
- Kcnh1 (potassium voltage-gated channel subfamily H member 1): severity, ISO PMID:17289873
- Kdr (kinase insert domain receptor): severity, ISO PMID:25372416 | treatment, ISO PMID:26325365
- Kmt2b (lysine methyltransferase 2B): ISO PMID:22713656
- Mapk1 (mitogen activated protein kinase 1): treatment, ISO PMID:25405740
- Mapk3 (mitogen activated protein kinase 3): treatment, ISO PMID:25405740
- Mapk8 (mitogen-activated protein kinase 8): ISO PMID:21122381
- Mir31 (microRNA 31): ISO PMID:21658006
- Msh2 (mutS homolog 2): disease progression, ISO PMID:11604476
- Myd88 (MYD88, innate immune signal transduction adaptor): exacerbates, ISO PMID:28533893
- Ncoa2 (nuclear receptor coactivator 2): ISO PMID:19198856
- Nod2 (nucleotide-binding oligomerization domain containing 2): susceptibility, ISO PMID:27354594
- Pcsk4 (proprotein convertase subtilisin/kexin type 4): susceptibility, ISO PMID:27354594
- Rab24 (RAB24, member RAS oncogene family): susceptibility, ISO PMID:27354594
- Rac1 (Rac family small GTPase 1): disease progression, ISO PMID:30926638
- Raf1 (Raf-1 proto-oncogene, serine/threonine kinase): ISO PMID:21122381
- Rgs5 (regulator of G-protein signaling 5): susceptibility, ISO PMID:27354594
- Rictor (RPTOR independent companion of MTOR, complex 2): disease progression, ISO PMID:27729429
- Rnaset2 (ribonuclease T2): ISO PMID:27014725
- Rsph1 (radial spoke head component 1): susceptibility, ISO PMID:27354594
- Runx1 (RUNX family transcription factor 1): ISO PMID:29747153
- Slc7a5 (solute carrier family 7 member 5): disease progression, ISO PMID:32359697
- Smarcb1 (SWI/SNF related BAF chromatin remodeling complex subunit B1): disease progression, ISO PMID:27184481
- Stat5b (signal transducer and activator of transcription 5B): ameliorates, ISO PMID:23733954 | disease progression, ISO PMID:21826656
- Stra6 (signaling receptor and transporter of retinol STRA6): ISO PMID:11358845
- Tp53 (tumor protein p53): ISO PMID:8264230
- Tp73 (tumor protein p73): exacerbates, ISO PMID:19956069
- Tpst1 (tyrosylprotein sulfotransferase 1): susceptibility, ISO PMID:27354594
- Tyms (thymidylate synthetase): IEP PMID:10226549
- Utp23 (UTP23, small subunit processome component): susceptibility, ISO PMID:26553438
- Xrcc1 (X-ray repair cross complementing 1): treatment, ISO PMID:19908066

Shown not to apply (1):
- Socs1 (suppressor of cytokine signaling 1): no association, ISO PMID:25339048
